# protein ubiquitination

Organism: Gallus gallus
Source: Gene Ontology annotations
Aspect: biological process
Evidence codes: IBA biological aspect of ancestor; IEA electronic annotation; ISS sequence or structural similarity

The process in which one or more ubiquitin groups are added to a protein.

Genes annotated directly (7):
- PCMTD1 (protein-L-isoaspartate (D-aspartate) O-methyltransferase domain containing 1): involved in, ISS
- CAND1 (cullin associated and neddylation dissociated 1): involved in, ISS; IBA; IEA
- KLHL9 (kelch like family member 9): involved in, ISS; IEA
- UVSSA (UV stimulated scaffold protein A): involved in, ISS
- HACE1 (HECT domain and ankyrin repeat containing E3 ubiquitin protein ligase 1): involved in, ISS; IEA
- KLHL20 (kelch like family member 20): involved in, ISS; IEA
- TNFAIP1 (TNF alpha induced protein 1): involved in, ISS; IBA; IEA

Genes annotated directly: involved in, IEA (137):
- ABCB11 (ATP binding cassette subfamily B member 11)
- ANAPC5 (anaphase promoting complex subunit 5)
- ANKIB1 (ankyrin repeat and IBR domain containing 1)
- ANKRD9 (ankyrin repeat domain 9)
- AREL1 (apoptosis resistant E3 ubiquitin protein ligase 1)
- ARIH1 (ariadne RBR E3 ubiquitin protein ligase 1)
- ARIH2 (ariadne RBR E3 ubiquitin protein ligase 2)
- ARRDC1 (arrestin domain containing 1)
- ARRDC4 (arrestin domain containing 4)
- ASB1 (ankyrin repeat and SOCS box containing 1)
- ASB12 (ankyrin repeat and SOCS box containing 12)
- ASB2 (ankyrin repeat and SOCS box containing 2)
- ATG3 (autophagy related 3)
- BBS5 (Bardet-Biedl syndrome 5)
- BIRC6 (baculoviral IAP repeat containing 6)
- BRCA1 (BRCA1 DNA repair associated)
- CBL (Cbl proto-oncogene)
- CCNF (cyclin F)
- CDC34 (cell division cycle 34, ubiqiutin conjugating enzyme)
- CISH (cytokine inducible SH2 containing protein)
- DCAF1 (DDB1 and CUL4 associated factor 1)
- DCAF12L2 (DDB1 and CUL4 associated factor 12 like 2)
- DCAF13 (DDB1 and CUL4 associated factor 13)
- DCAF17 (DDB1 and CUL4 associated factor 17)
- DDA1 (DET1 and DDB1 associated 1)
- DDB2 (damage specific DNA binding protein 2)
- DTL (denticleless E3 ubiquitin protein ligase homolog)
- DTX1 (deltex E3 ubiquitin ligase 1)
- DTX2 (deltex E3 ubiquitin ligase 2)
- DTX3L (deltex E3 ubiquitin ligase 3L)
- DTX4 (deltex E3 ubiquitin ligase 4)
- FBXL15 (F-box and leucine rich repeat protein 15)
- FBXL2 (F-box and leucine rich repeat protein 2)
- FBXL21 (F-box and leucine rich repeat protein 21)
- FBXL5 (F-box and leucine rich repeat protein 5)
- FBXO2 (F-box protein 2)
- FBXO45 (F-box protein 45)
- FBXO48 (F-box protein 48)
- FBXO7 (F-box protein 7)
- FBXO9 (F-box protein 9)
- FBXW5 (F-box and WD repeat domain containing 5)
- FBXW8 (F-box and WD repeat domain containing 8)
- FEM1B (fem-1 homolog B)
- G2E3 (G2/M-phase specific E3 ubiquitin protein ligase)
- GAN (gigaxonin)
- HECTD1 (HECT domain E3 ubiquitin protein ligase 1)
- ITCH (itchy E3 ubiquitin protein ligase)
- KLHL15 (kelch like protein 15)
- KLHL18 (kelch like family member 18)
- KLHL2 (kelch like family member 2)
- KLHL21 (kelch like family member 21)
- KLHL24 (kelch like family member 24)
- KLHL3 (kelch like family member 3)
- LOC107050103 (E3 ubiquitin-protein ligase synoviolin-like)
- LOC107051449 (beta-arrestin-1)
- LOC121106446 (uncharacterized LOC121106446)
- LTN1 (listerin E3 ubiquitin protein ligase 1)
- LZTR1 (leucine zipper like transcription regulator 1)
- MARCHF1 (membrane associated ring-CH-type finger 1)
- MARCHF11 (membrane associated ring-CH-type finger 11)
- MARCHF4 (membrane associated ring-CH-type finger 4)
- MARCHF5 (membrane associated ring-CH-type finger 5)
- MARCHF8 (membrane associated ring-CH-type finger 8)
- MDM2 (MDM2 proto-oncogene)
- MGRN1 (mahogunin ring finger 1)
- MUL1 (mitochondrial E3 ubiquitin protein ligase 1)
- MUL1L (mitochondrial E3 ubiquitin protein ligase 1 like)
- MYCBP2 (MYC binding protein 2, E3 ubiquitin protein ligase)
- MYLIP (myosin regulatory light chain interacting protein)
- NEDD4 (NEDD4 E3 ubiquitin protein ligase)
- NEUROD2 (neuronal differentiation 2)
- NFE2L2 (nuclear factor, erythroid 2 like 2)
- NUB1 (negative regulator of ubiquitin like proteins 1)
- PARK2 (parkin RBR E3 ubiquitin protein ligase)
- PCNP (PEST proteolytic signal containing nuclear protein)
- PINK1 (PTEN induced putative kinase 1)
- PPIL2 (peptidylprolyl isomerase like 2)
- PRPF19 (pre-mRNA processing factor 19)
- RAB40B (RAB40B, member RAS oncogene family)
- RBBP6 (RB binding protein 6, ubiquitin ligase)
- RFWD3 (ring finger and WD repeat domain 3)
- RNF13 (ring finger protein 13)
- RNF138 (ring finger protein 138)
- RNF139 (ring finger protein 139)
- RNF14 (ring finger protein 14)
- RNF144A (ring finger protein 144A)
- RNF144B (ring finger protein 144B)
- RNF152 (ring finger protein 152)
- RNF157 (ring finger protein 157)
- RNF166 (ring finger protein 166)
- RNF168 (ring finger protein 168)
- RNF19A (ring finger protein 19A, RBR E3 ubiquitin protein ligase)
- RNF19B (ring finger protein 19B)
- RNF20 (ring finger protein 20)
- RNF217 (ring finger protein 217)
- RNF25 (ring finger protein 25)
- RNF34 (ring finger protein 34)
- RNF41 (ring finger protein 41)
- RNF43 (ring finger protein 43)
- RNF5 (ring finger protein 5)
- RNF8 (ring finger protein 8)
- SDE2 (SDE2 telomere maintenance homolog)
- SIRT1 (sirtuin 1)
- SKP1 (S-phase kinase-associated protein 1)
- SOCS3 (suppressor of cytokine signaling 3)
- SOCS6 (suppressor of cytokine signaling 6)
- SPSB1 (splA/ryanodine receptor domain and SOCS box containing 1)
- SPSB3 (splA/ryanodine receptor domain and SOCS box containing 3)
- SPSB4 (splA/ryanodine receptor domain and SOCS box containing 4)
- STUB1 (STIP1 homology and U-box containing protein 1)
- TMEM129 (transmembrane protein 129)
- TRAF6 (TNF receptor associated factor 6)
- TRAF7 (TNF receptor associated factor 7)
- TRIM23 (tripartite motif containing 23)
- TRIM24 (tripartite motif containing 24)
- TRIM28 (tripartite motif containing 28)
- TRIM3 (tripartite motif containing 3)
- TRIM32 (tripartite motif containing 32)
- TRIM33 (tripartite motif containing 33)
- TRIM37 (tripartite motif containing 37)
- TRIM71 (tripartite motif containing 71)
- UBE2B (ubiquitin conjugating enzyme E2 B)
- UBE2E1 (ubiquitin conjugating enzyme E2 E1)
- UBE2G1 (ubiquitin conjugating enzyme E2 G1)
- UBE2N (ubiquitin conjugating enzyme E2 N)
- UBE3A (ubiquitin protein ligase E3A)
- UBE4A (ubiquitination factor E4A)
- UBE4B (ubiquitination factor E4B)
- UBOX5 (U-box domain containing 5)
- UBR2 (ubiquitin protein ligase E3 component n-recognin 2)
- VCPIP1 (valosin containing protein interacting protein 1)
- VPS18 (VPS18 core subunit of CORVET and HOPS complexes)
- WDR24 (WD repeat domain 24)
- WDSUB1 (WD repeat, sterile alpha motif and U-box domain containing 1)
- WWP1 (WW domain containing E3 ubiquitin protein ligase 1)
- WWP2 (WW domain containing E3 ubiquitin protein ligase 2)
- ZNRF3 (zinc and ring finger 3)

Genes annotated directly: involved in, IBA; IEA (21):
UHRF1, CUL4A, ASB11, MSL2, UBA6, UBR1, DET1, RLIM, BRAP, RNF182, RBX1, ANAPC7, RCHY1, UHRF2, MARCHF2, CUL3, RNF26, CUL5, CUL4B, UBR3, TRAIP

Genes annotated directly: involved in, IBA (25):
- CDC27 (cell division cycle 27)
- CDC16 (cell division cycle 16)
- RNF44 (ring finger protein 44)
- RNF220 (ring finger protein 220)
- RNF223 (ring finger protein 223)
- ASB5 (ankyrin repeat and SOCS box containing 5)
- ASB9 (ankyrin repeat and SOCS box containing 9)
- RNF208 (ring finger protein 208)
- ASB13 (ankyrin repeat and SOCS box containing 13)
- LOC101747587 (polyubiquitin-C-like)
- A0A8V1A4J6
- LOC422513
- UBA7 (ubiquitin-like modifier activating enzyme 7)
- HERC3 (HECT and RLD domain containing E3 ubiquitin protein ligase 3)
- CDC23 (cell division cycle 23)
- CAND2 (cullin associated and neddylation dissociated 2 (putative))
- ZNF598 (zinc finger protein 598)
- RNF6 (ring finger protein 6)
- HERC4 (HECT and RLD domain containing E3 ubiquitin protein ligase 4)
- KCTD10 (potassium channel tetramerization domain containing 10)
- RPS27A (ribosomal protein S27a)
- MKRN2 (makorin ring finger protein 2)
- MARCHF3 (membrane associated ring-CH-type finger 3)
- MKRN4P (makorin ring finger protein 4, pseudogene)
- UBA52 (ubiquitin A-52 residue ribosomal protein fusion product 1)

Genes annotated directly: involved in, IEA; ISS (6):
- FBXO18 (F-box protein, helicase, 18)
- UBAC1 (UBA domain containing 1)
- RACK1 (receptor for activated C kinase 1)
- CRBN (cereblon)
- DDB1 (damage specific DNA binding protein 1)
- KLHL7 (kelch like family member 7)

Genes annotated directly: involved in, IEA; IBA (8):
ANAPC16 CBLL1 DCAF15 HERC2 MIB1 MIB2 PDZRN3 RNF103

Shown not to apply (1):
- NEDD8 (NEDD8 ubiquitin like modifier): involved in, IBA

Further genes annotated to more specific terms (100):
- A0A8V0X6A1
- AKTIP (AKT interacting protein)
- AMBRA1 (autophagy and beclin 1 regulator 1)
- AMFR (autocrine motility factor receptor)
- ANAPC1 (anaphase promoting complex subunit 1)
- ANAPC10 (anaphase promoting complex subunit 10)
- ANAPC2 (anaphase promoting complex subunit 2)
- ANAPC4 (anaphase promoting complex subunit 4)
- BARD1 (BRCA1 associated RING domain 1)
- BIRC8 (baculoviral IAP repeat containing 8)
- CBLB (Cbl proto-oncogene B)
- CDC26 (cell division cycle 26)
- CNOT4 (CCR4-NOT transcription complex subunit 4)
- CTNNB1 (catenin beta 1)
- CUL1 (cullin 1)
- FANCL (Fanconi anemia complementation group L)
- FBXL7 (F-box and leucine rich repeat protein 7)
- FBXO28 (F-box protein 28)
- FBXO38 (F-box protein 38)
- FBXW11 (F-box and WD repeat domain containing 11)
- HECTD2 (HECT domain E3 ubiquitin protein ligase 2)
- KBTBD2 (kelch repeat and BTB domain containing 2)
- KLHL22 (kelch like family member 22)
- KLHL42 (kelch like family member 42)
- LRSAM1 (leucine rich repeat and sterile alpha motif containing 1)
- MID2 (midline 2)
- NEURL1 (neuralized E3 ubiquitin protein ligase 1)
- NFX1 (nuclear transcription factor, X-box binding 1)
- NHLRC1 (NHL repeat containing E3 ubiquitin protein ligase 1)
- NHLRC3 (NHL repeat containing 3)
- NQO1 (NAD(P)H quinone dehydrogenase 1)
- PELI2 (pellino E3 ubiquitin protein ligase family member 2)
- PELI3 (pellino E3 ubiquitin protein ligase family member 3)
- PEX10 (peroxisomal biogenesis factor 10)
- PEX12 (peroxisomal biogenesis factor 12)
- RAD18 (RAD18, E3 ubiquitin protein ligase)
- RAG1 (recombination activating 1)
- RC3H1 (ring finger and CCCH-type domains 1)
- RC3H2 (ring finger and CCCH-type domains 2)
- RFFL (ring finger and FYVE like domain containing E3 ubiquitin protein ligase)
- RNF10 (ring finger protein 10)
- RNF114 (ring finger protein 114)
- RNF122 (ring finger protein 122)
- RNF123 (ring finger protein 123)
- RNF126 (ring finger protein 126)
- RNF146 (ring finger protein 146)
- RNF170 (ring finger protein 170)
- RNF180 (ring finger protein 180)
- RNF219 (ring finger protein 219)
- RNF7 (ring finger protein 7)
- RNFT1 (ring finger protein, transmembrane 1)
- RUSC1 (RUN and SH3 domain containing 1)
- SH3RF1 (SH3 domain containing ring finger 1)
- SH3RF2 (SH3 domain containing ring finger 2)
- SH3RF3 (SH3 domain containing ring finger 3)
- SHARPIN (SHANK associated RH domain interactor)
- SHPRH (SNF2 histone linker PHD RING helicase)
- SKP2 (S-phase kinase associated protein 2)
- SPOP (speckle type BTB/POZ protein)
- TNFAIP3 (TNF alpha induced protein 3)
- TNKS (tankyrase)
- TNKS2 (tankyrase 2)
- TOPORS (TOP1 binding arginine/serine rich protein)
- TRAF2 (TNF receptor associated factor 2)
- TRAF3IP2 (TRAF3 interacting protein 2)
- TRIM2 (tripartite motif containing 2)
- TRIM25 (tripartite motif containing 25)
- TRIM36 (tripartite motif containing 36)
- TRIM45 (tripartite motif containing 45)
- TRIM55 (tripartite motif containing 55)
- TRIM65 (tripartite motif containing 65)
- TRIM8 (tripartite motif containing 8)
- TTC3 (tetratricopeptide repeat domain 3)
- UBE2D2 (ubiquitin conjugating enzyme E2 D2)
- UBE2D3 (ubiquitin conjugating enzyme E2 D3)
- UBE2E3 (ubiquitin conjugating enzyme E2 E3)
- UBE2G2 (ubiquitin conjugating enzyme E2 G2)
- UBE2J1 (ubiquitin conjugating enzyme E2 J1)
- UBE2J2 (ubiquitin conjugating enzyme E2 J2)
- UBE2K (ubiquitin conjugating enzyme E2 K)
- UBE2O (ubiquitin conjugating enzyme E2 O)
- UBE2Q1 (ubiquitin conjugating enzyme E2 Q1)
- UBE2Q2 (ubiquitin conjugating enzyme E2 Q2)
- UBE2QL1 (ubiquitin conjugating enzyme E2 Q family like 1)
- UBE2R2 (ubiquitin conjugating enzyme E2 R2)
- UBE2R2L (ubiquitin conjugating enzyme E2 R2)
- UBE2T (ubiquitin conjugating enzyme E2 T)
- UBE2V1 (ubiquitin conjugating enzyme E2 V1)
- UBE2V2 (ubiquitin conjugating enzyme E2 V2)
- UBE2W (ubiquitin conjugating enzyme E2 W (putative))
- UBE3B (ubiquitin protein ligase E3B)
- UBE3C (ubiquitin protein ligase E3C)
- UBE3D (ubiquitin protein ligase E3D)
- UBR4 (ubiquitin protein ligase E3 component n-recognin 4)
- UBR5 (ubiquitin protein ligase E3 component n-recognin 5)
- WDR77 (WD repeat domain 77)
- WSB2 (WD repeat and SOCS box containing 2)
- ZFP91 (ZFP91 ZFP91 zinc finger protein)
- ZNRF1 (zinc and ring finger 1)
- ZNRF2 (zinc and ring finger 2)

Identifier: GO:0016567
Synonyms: protein ubiquitinylation; protein ubiquitylation
Parent terms: is a protein modification by small protein conjugation
Child terms with annotated genes: protein polyubiquitination (148); protein monoubiquitination (27); protein autoubiquitination (37)
